# lactose biosynthetic process

Organism: Homo sapiens
Source: Gene Ontology annotations
Aspect: biological process
Evidence codes: IEA electronic annotation; NAS non-traceable author statement; TAS traceable author statement

The chemical reactions and pathways resulting in the formation of lactose, the disaccharide galactopyranosyl-glucose.

Genes annotated directly (2):
- B4GALT1 (beta-1,4-galactosyltransferase 1): involved in, NAS PMID:34125364; TAS
- LALBA (lactalbumin alpha): involved in, NAS PMID:34125364; TAS PMID:7708733; TAS; IEA

Complexes and other annotated entities (1):
- Lactose synthase complex: involved in, NAS PMID:34125364

Identifier: GO:0005989
Synonyms: lactose anabolism; lactose biosynthesis; lactose formation; lactose synthesis
Parent terms: is a lactose metabolic process; is a disaccharide biosynthetic process
